Organism: Homo sapiens
Source: DisGeNET, all sources
Class: Disease or Syndrome

Score 0.3 or more (8):
- ABCB11 (ATP binding cassette subfamily B member 11)
- ATP8B1 (ATPase phospholipid transporting 8B1)
- TJP2 (tight junction protein 2)
- AP1S1 (adaptor related protein complex 1 subunit sigma 1)
- ABCB4 (ATP binding cassette subfamily B member 4)
- EGR1 (early growth response 1)
- MAF (MAF bZIP transcription factor)
- MAFG (MAF bZIP transcription factor G)

Score 0.1 to 0.3 (13):
- NR1H4 (nuclear receptor subfamily 1 group H member 4)
- ENTPD1 (ectonucleoside triphosphate diphosphohydrolase 1)
- CXCL2 (C-X-C motif chemokine ligand 2)
- SLC22A1 (solute carrier family 22 member 1)
- SLC22A2 (solute carrier family 22 member 2)
- NR0B2 (nuclear receptor subfamily 0 group B member 2)
- SLC25A13 (solute carrier family 25 member 13)
- CYP7B1 (cytochrome P450 family 7 subfamily B member 1)
- SC5D (sterol-C5-desaturase)
- AKR1D1 (aldo-keto reductase family 1 member D1)
- AMACR (alpha-methylacyl-CoA racemase)
- HSD3B7 (hydroxy-delta-5-steroid dehydrogenase, 3 beta- and steroid delta-isomerase 7)
- TMPRSS6 (transmembrane serine protease 6)

Score below 0.1, mostly text-mined (33):
GGTLC1 LOC102724197 ABCC2 ABCG2 AGER JAG1 AHR ESR1 ESR2 GPD2 HLA-DQB1 HLA-DRB1 MTM1 MYO5B PDZK1 SERPINA1 PPARA PPARG SHBG SLC10A2 STAT3 TEK NR1I2 XPR1 FGF19
NR1I3 RASSF1 ARC VPS33B CDC50A VIPAS39 UTP4 ATP11C

Disease: Intrahepatic Cholestasis
UMLS: C0008372
